Organism: Homo sapiens
Source: ChEA3 tissue library, breast
Content: genes co-expressed with the factor in samples of this tissue

Co-expressed genes (300):
ZNF627, ZNF823, ZNF799, APPBP2, ZNF845, ZNF572, RPS6KB1, SIKE1, NRAS, MED13, TRIM37, ZFP62, BRIP1, SPOPL, RBAK, EPB41L5, ZNF14, HMGN1, HIPK1, CSDE1, ZFP1, PDIK1L, ZNF12, TOP2B, ZNF510,
PRELID3B, ZNF564, BCAS2, TLK2, USP32, GPHRB, INTS2, HEATR6, HENMT1, SP3, RNF139, PPP6R3, DHX40, CLTC, ZNF138, NCOA3, CEP15, PSMD6, ZNF75D, INPP4B, CAND1, ZNF433, ZNF140, GNA13, MAP4K3,
ZNF254, BRWD1, SLC25A24, ZDHHC20, ARHGAP12, DDX6, PLEKHF2, ZBTB1, MATR3, ZNF217, NBN, TUBD1, COIL, SOCS4, SYTL2, FAM106DP, TBK1, SLC38A1, SRSF1, RBM12B, TADA1, TRIQK, ZMYM2, BRCA2, AZIN1,
CHD6, PPM1D, MREG, BAGE2, ZNF700, PPP1R15B, TPTE, CMTR2, VMP1, MAP10, ZNF184, RPE, ANKRD18EP, ZBTB6, B3GALNT1, TRPM7, PRMT6, SPICE1, ATAD2B, SPTSSB, CCNT2, ZNF680, NMD3, RAD54B, ARPP19,
ZC3H11A, THOC7, SLC35A1, ERCC6L2, PPP4R2, SNX4, SIX4, C3orf38, SMG8, SKA2, HECTD1, ZBTB26, INTS8, CDYL2, RAB22A, DCP2, CCDC170, PDS5A, DHX9, PSPC1, ZNF625-ZNF20, NOL11, MIER3, DCAF13, GABPB1,
KMT5B, ZNF410, DPY19L4, FANCM, NRIP1, CCNT1, UBR5, VPS45, RP11-15E18.5, CCDC117, STRBP, TSTD2, ZNF322, SCAF8, PARD6B, COP1, DMXL2, ZNF484, KDM5B, XPO1, DMRTA1, VANGL1, BCLAF1, SF3B1, GSKIP,
COG3, USP37, ZNF816, NRCAM, EEIG2, ZNF761, OTUD6B, UBE4A, ZNF654, SUCO, DCPH1, ZUP1, HNRNPLL, CRNKL1, FAM199X, RP11-382A20.3, VCPKMT, RP3-382I10.7, ZNF84, DNAAF2, SNX14, AP4E1, ZMYND11, MYO5C, SLC7A2,
USP3, PRKAR1A, RANBP17, ZBTB2, PPP1R3D, USPL1, GPD1L, PAWR, DNA2, RP11-556O9.4, EXOC6, ASTE1, ANKIB1, ZBTB41, ARID2, EIF4B, ATP9A, FTSJ3, CREBZF, ZNF148, OXR1, ZNF146, NELFCD, GFRA1, ZNF887P,
TAF7, SPPL2A, LRRC1, CPNE3, DYRK2, TOPBP1, DHX15, TBC1D30, LEO1, FAM120AOS, MTMR4, ZBTB33, NUCKS1, DCLRE1B, ZNF518A, ISOC1, PFDN4, STAG1, WDR5B, ERI2, RMND1, STX6, ARL5B, GRHL2, ZNF28,
RBM4B, POC5, AP4B1, SETDB1, AP1G1, UGDH, ZNF24, CPSF6, ZFP90, MSH6, SENP6, SMARCD2, TYW2, NCBP1, CSTF1, ZNF354A, METTL18, ADAMTS19, MAP3K2, MGAT4A, PSMD12, TASP1, RP5-1049G16.4, KLHDC2, SLC25A15,
ALG10, ATG2B, SMIM14, SLC25A36, THAP12, FANCI, ZNF160, SKIC8, MSL3B, HLTF, OSGIN2, VSIG10, MSH2, BIRC6, AP1AR, DICER1, MYB, BZW1, BAG5, NET1, ANKRD46, XRCC5, SYTL5, ZBTB11, ANAPC4,
H3-3B, BOD1, ZDHHC23, NIF3L1, SACK1B, PGGT1B, FAM185A, ASB7, RP11-3K24.3, TIGD7, NBEA, TIMM9P2, DDX20, NUP54, PPP4R3A, GPD2, MBD4, ATMIN, ATXN7, SLC9A2, R3HCC1L, CHD8, SETD3, GPHRA, LMBR1

Transcription factor: ZNF443 (zinc finger protein 443)
